Relations of Homo sapiens UBE2MP1 in curated interaction databases, through Pathway Commons

UBE2MP1 interacts with EWSR1 (BioGRID) [PMID 24999758].